positive regulation of myeloid progenitor cell differentiation (GO:1905455)
Rattus norvegicus, miEAA, GO Annotations indirect mature

microRNAs (1):
rno-miR-141-3p
